Organism: Mus musculus
Source: MSigDB 2026.2.Mm, BioCarta pathways

Members (21):
- Bad (BCL2-associated agonist of cell death)
- Casp9 (caspase 9)
- Rala (Ras like proto-oncogene A)
- Mapk3 (mitogen-activated protein kinase 3)
- Elk1 (ETS transcription factor ELK1)
- Chuk (conserved helix-loop-helix ubiquitous kinase)
- Pik3r1 (phosphoinositide-3-kinase regulatory subunit 1)
- Raf1 (Raf1 proto-oncogene, serine/threonine kinase)
- Pik3ca (phosphatidylinositol-4,5-bisphosphate 3-kinase catalytic subunit alpha)
- Map2k1 (mitogen-activated protein kinase kinase 1)
- Nfkb1 (nuclear factor of kappa light polypeptide gene enhancer in B cells 1, p105)
- Akt1 (Akt serine/threonine kinase 1)
- Rhoa (ras homolog family member A)
- Rela (Rela proto-oncogene, NFKB subunit)
- Ralgds (ral guanine nucleotide dissociation stimulator)
- Hras (Hras proto-oncogene, GTPase)
- Pik3cg (phosphatidylinositol-4,5-bisphosphate 3-kinase catalytic subunit gamma)
- Foxo4 (forkhead box O4)
- Pld1 (phospholipase D1)
- Ralbp1 (ralA binding protein 1)
- Cdc42 (cell division cycle 42)

Set: BIOCARTA_RAS_PATHWAY
Ras Signaling Pathway. Ras activates many signaling cascades. Here we illustrate some of the well-characterized cascades in a generic compilation of effector molecules. The effectors mediate Ras stimulation to a diverse set of cellular signals. Many of these signals are interpreted differently depending on the cell type or microenvironment receiving the stimulus. Not all of these effectors are activated in any given cell type. The primary method of activation is to promote the translocation of the molecule to the plasma membrane where additional interactions lead to the activation of the molecule. RalGDS is a Guanine Exchange Factor (GEF) for Ral but also has other independent functions. RalGDS activates RalA/B-related small GTPases. RalBP1 is a GTPase activating protein that leads to the inhibition of the Rac and CDC42 GTPases. Ral can also interact with phospholipase D1 (PLD1) that can also be activated by RhoA. Ras stimulation of the lipid kinase activity of PI3K occurs through an interaction with the p110 catalytic subunit. PI3K phosphorylates the D3 position of phosphatidylinositides. In this example Pip2 is converted to PIP3. PIP3 stimulates the AKT/PKB kinase and several of the Rac-GEFs such as Sos1 AND Vav. AKT activation inhibits apoptosis by inhibiting the actions of Bad, Caspase9 and AFX. AKT further hinders apoptosis by phosphorylating the IkB repressor of NFkB. Stimulus of Rac causes among other things the activation of NFkB. Ras also stimulates the mitogen-activated kinases ERK1/2 via the Raf1 cascade. The Erk kinases translocate to the nucleus where they phosphorylate various transcription factors such as ELK1
